tracheal fusion cell
Drosophila melanogaster, FlyBase phenotype annotations (phenotypic class, or the anatomical structure affected)

Tracheal tip cell that mediates the fusion of tracheal branches during embryogenesis and later develops into a node cell. These cells are short and unbranched.

Identifier: FBbt:00005052
Parent terms: is a tracheal tip cell

Genes whose perturbation gives this phenotype (7):
- 2L4771: 2L4771<2L4771> (somatic clone) PMID:17603107
- aop (anterior open): aop<O199> (increased number) PMID:23444354
- ed (echinoid): ed<F72> (germline clone, rescuable maternal effect) PMID:20730906; ed<unspecified> (ectopic, germline clone, rescuable maternal effect) PMID:20730906
- pnt (pointed): pnt<Δ88> (increased number) PMID:23444354
- pyd (polychaetoid): pyd<EY04259> PMID:16782014; pyd<C5> PMID:16782014; pyd<KG02008> PMID:16782014; 3 more
- Sdc (Syndecan): Sdc<2639> (third instar larval stage) PMID:21836636
- wkd (whacked): wkd<220> (somatic clone) PMID:22407366
